Organism: Homo sapiens
Source: Gene Ontology annotations
Aspect: molecular function
Evidence codes: IBA biological aspect of ancestor; IDA direct assay; IEA electronic annotation; IMP mutant phenotype; IPI physical interaction; ISS sequence or structural similarity; NAS non-traceable author statement; TAS traceable author statement

Genes annotated directly (23):
- IL17RB: enables, NAS PMID:10815801
- IFNLR1: contributes to, NAS PMID:12483210 | enables, IBA
- IL20RB: enables, IDA (part of interleukin-19-mediated signaling pathway; occurs in plasma membrane; directly positively regulates coreceptor activity) PMID:12351624; IBA
- CRLF2: enables, IDA PMID:11418668; IMP PMID:17242164; IBA
- IL6R: enables, IDA (occurs in plasma membrane) PMID:12829785; IEA
- CD74 (CD74 molecule): enables, IDA PMID:17045821; IBA; IEA
- IL21R: enables, IDA PMID:11016959; IEA; IBA
- FZD4: enables, IDA PMID:17955262
- IL31RA: enables, TAS PMID:11877449; IDA (part of cytokine-mediated signaling pathway; occurs in plasma membrane; has input OSMR; directly positively regulates coreceptor activity) PMID:15627637; IBA; IEA
- CD44 (CD44 molecule (IN blood group)): contributes to, IDA PMID:17045821; IBA
- IL33R: enables, TAS PMID:10191101; IEA
- IL22RA1: enables, IBA; IEA
- LIFR: enables, IDA (part of plasma membrane signaling receptor complex) PMID:11285233; IEA; IBA
- FLT3: enables, ISS
- IL12RB1: enables, TAS PMID:8943050; IEA; IBA
- IL15RA: enables, TAS PMID:7641685
- IL23R: enables, IDA (part of interleukin-23-mediated signaling pathway; has input IL23R; directly positively regulates coreceptor activity) PMID:29287995
- IL7R: enables, IDA PMID:11418668; IDA (directly positively regulates protein tyrosine kinase activity; directly positively regulates coreceptor activity) PMID:20974963; IEA
- IL12RB2: enables, TAS PMID:8943050; IEA; IBA
- IL13RA2: enables, IDA (part of interleukin-13-mediated signaling pathway; directly positively regulates DNA-binding transcription factor activity, RNA polymerase II-specific) PMID:16327802; TAS PMID:9725226; IEA; IBA
- IL6ST: enables, IDA (part of plasma membrane signaling receptor complex) PMID:11285233; IEA; IBA
- EBI3 (Epstein-Barr virus induced 3): enables, IPI with IL12A PMID:9342359; IEA
- CNTFR: enables, IDA (part of cytokine-mediated signaling pathway) PMID:11285233; IDA (part of ciliary neurotrophic factor receptor complex) PMID:11294841; IDA (directly positively regulates coreceptor activity) PMID:36930708; IDA (has input IL6ST; has input LIFR; directly positively regulates cytokine activity; directly positively regulates coreceptor activity) PMID:36930708; 1 more

Genes annotated directly: enables, IBA (5):
IL22RA2, IL20RA, F3, IFNGR2, CRLF1

Genes annotated directly: enables, IEA (13):
IL2RB, CX3CR1, CSF2RA, IL4R, GHR, IL1R1, EPOR, MPL, IL9R, IL12B, PRLR, IL1RAPL2, IL11RA

Genes annotated directly: enables, IEA; IBA (9):
IFNGR1, IL3RA, IL13RA1, IL2RG, LEPR, CSF2RB, OSMR, IL5RA, CSF3R

Complexes and other annotated entities (15):
- Chitinase 3-like-1-tmem219-interleukin-13 receptor-ligand alpha-2 signalling complex: enables, NAS PMID:27629921
- Interleukin-20 receptor-ligand Type 1 complex: enables, NAS PMID:20864382
- Interleukin-20 receptor-ligand type 2 complex: enables, NAS PMID:20864382
- Interleukin-24 receptor-ligand complex, type 1: enables, NAS PMID:35054813
- Interleukin-24 receptor-ligand complex, type 2: enables, NAS PMID:35054813
- Interleukin-26 receptor-ligand complex: enables, NAS PMID:30809226
- Interleukin-35 receptor ligand type 1 complex: enables, NAS PMID:34788131
- Interleukin-35 receptor ligand type 2 complex: enables, NAS PMID:34788131
- Interleukin-35 receptor ligand type 3 complex: enables, NAS PMID:34788131
- Interleukin-35 receptor ligand type 4 complex: enables, NAS PMID:34788131
- Interleukin-36A receptor ligand complex: enables, IDA PMID:21965679
- Interleukin-36B receptor ligand complex: enables, NAS PMID:21965679
- Interleukin-36G receptor ligand complex: enables, IDA PMID:21965679
- Obesity factor-receptor complex: enables, NAS PMID:28270795
- TMEM219-Interleukin-13 decoy-receptor-ligand alpha 2 complex: enables, NAS PMID:31230370

Further genes annotated to more specific terms (52):
ACKR1 ACKR2 ACKR3 ACKR4 CCR1 CCR10 CCR2 CCR3 CCR4 CCR5 CCR6 CCR7 CCR8 CCR9 CCRL2 CD4 CMKLR1 CXCR1 CXCR2 CXCR3 CXCR4 CXCR5 CXCR6 GFRA1 GFRA2
GFRA3 GFRA4 GFRAL GPR17 GPR25 GPR35 GPR75 IFNAR1 IFNAR2 IL10RA IL10RB IL17RA IL17RC IL17RD IL17RE IL17REL IL18R1 IL18RAP IL1R2 IL1RAP IL27RA IL2RA IL36R MAS1 MRGPRX1
MRGPRX2 XCR1

GO term: cytokine receptor activity
Combining with a cytokine and transmitting the signal from one side of the membrane to the other to initiate a change in cell activity.
Identifier: GO:0004896
Parent terms: is a transmembrane signaling receptor activity; is a immune receptor activity
Child terms with annotated genes: interleukin-21 receptor activity (1); interleukin-33 receptor activity (2); ciliary neurotrophic factor receptor activity (4); erythropoietin receptor activity (1); growth hormone receptor activity (2); interferon receptor activity (5); interleukin-1 receptor activity (7); interleukin-2 receptor activity (3); interleukin-3 receptor activity (2); interleukin-4 receptor activity (2); interleukin-5 receptor activity (2); interleukin-6 receptor activity (2); interleukin-7 receptor activity (2); interleukin-9 receptor activity (1); interleukin-10 receptor activity (2); interleukin-11 receptor activity (4); oncostatin-M receptor activity (3); prolactin receptor activity (2); chemokine receptor activity (31); glial cell-derived neurotrophic factor receptor activity (5); interleukin-13 receptor activity (2); interleukin-12 receptor activity (2); interleukin-17 receptor activity (8); leptin receptor activity (1); thrombopoietin receptor activity (1); interleukin-18 receptor activity (2); interleukin-15 receptor activity (3); interleukin-16 receptor activity (1); interleukin-22 receptor activity (2); interleukin-23 receptor activity (2)
